GO term: histone chaperone activity
Species: Candidozyma auris
Database: Gene Ontology annotations
Description: Binding to and carrying a histone or a histone complex to unload or deposit it as a nucleosome. The histone can be newly synthesized or result from nucleosome disassembly (either spontaneously, or by a histone chaperone).
Identifier: GO:0140713
Synonyms: histone carrier activity
Parent terms: is a protein carrier activity
Child terms with annotated genes: H3-H4 histone complex chaperone activity (1); ATP-dependent histone chaperone activity (3)
Aspect: molecular function
Evidence codes: IEA electronic annotation

Genes annotated directly (2):
- B9J08_001282: enables, IEA
- B9J08_002224: enables, IEA

Further genes annotated to more specific terms (3):
- B9J08_002946
- B9J08_004401
- B9J08_005370
